Organism: Homo sapiens
Source: Enrichr library CCLE Proteomics 2020
Set type: proteins with high abundance in a cell line or tissue by mass spectrometry
Resource: https://portals.broadinstitute.org/ccle

Genes (900):
CENATAC, SACK1E, ZNF385B, CD74, SOBP, VEZF1, C3orf38, RMI2, ATF1, CNBP, ALKBH3, MCM3, GTF2F1, CKS1B, GAB2, CCNB2, HCLS1, NEGR1, SEPTIN6, ADA, PRIM2, NUDT22, ZWINT, SASS6, HLA-DRB1,
PRCC, PLCZ1, DOHH, BIRC7, MSH2, CNTRL, MDM4, C9orf40, DNAH3, CARD8, CEP135, TIMELESS, ARHGDIB, GPN2, LAIR1, GPANK1, CLSPN, MCM7, RPA3, PSMC3IP, INSR, CRYZL1, XDH, IKZF1, DDX19B,
NRIP1, MDM2, NCAPD2, UGT3A2, PAPPA2, ATP6V1G2, ZNF8, WDR77, BEND5, PRMT7, GMPS, LSM1, USP1, PKNOX1, LMO4, WNK3, NCKAP1L, WDHD1, SELL, ZNHIT3, PSMA5, CHURC1, NECAP2, KEAP1, LIN37,
UBASH3B, DCLK3, RFXANK, CEP128, LGALS9C, ASF1A, CLIC5, RANGRF, KLHL24, ATF7IP, ZNF430, TOP2B, WAS, REL, TIPIN, CD79A, PHOSPHO1, PTPRD, PSME2, TSC22D3, RNASEH2C, POLE3, PRDX1, PROSER1, TSC22D4,
UBQLN2, DHFR, SOX4, MBNL1, KIF11, EZH2, ZNF22, MIER3, TEDC2, CCDC88B, CDK6, ST13, CAPZA1, ATG4B, GTF3A, PAX2, FPGS, BAG4, RPUSD2, PPP4R2, ELP5, HSPA14, CFDP1, ZC3H12A, ZNF608,
PRPF18, RNF220, DIS3L, CCDC174, KIF22, H1-6, PUM1, TBL1XR1, UPF3B, COMMD9, CORO1A, SALL2, BIRC5, EYA3, VAV3, TRNAU1AP, SKP2, PPP5C, STMN1, DUSP6, HVCN1, RNGTT, FAM193B, TTC31, SIRT1,
TTC4, ZC3H8, DEPDC1B, CDK2AP1, DDX1, SPI1, PSMB9, REPS1, G3BP1, PCBP2, HDIP1, ZNF574, FIZ1, RGS19, HAUS8, APBB1IP, PRKAR1A, PPP1R18, HDAC8, FAAP100, ASF1B, CKS2, FANCD2, TFPT, MEX3C,
CHEK2, CBX5, MAPRE2, UBXN7, GAB1, SMC4, ZNF286B, HAT1, GIMAP4, CEP76, DUT, KIAA1143, MSL1, ZNF444, RBM4, UBE2G1, AGAP2, ZNF480, PITHD1, DNAJC7, PRMT2, PPM1D, PRKACG, KIAA1958, SLX4IP,
CEP152, SLC19A1, MCMBP, ZBTB47, TERF2IP, BTK, PCNA, PRPF39, RGN, RNF40, GBP3, CCT3, ZNF76, ZMAT2, ZNRF2, LRRN1, MSL2, CUEDC2, SSBP3, WASF2, MMADHC, NOPCHAP1, ACD, GABPA, STK38,
HDAC4, KLF13, ERG, LIN54, GRID2IP, ACAP3, UPF2, GBP1, CEP85, MIB1, KIF4B, ECE2, RNASEH2B, TIFA, VGLL4, SAAL1, ZFP90, HOXC4, ZNF408, CD22, GLCCI1, YTHDF2, FUS, DEF6, POLE4,
POU2F1, XRCC3, SPC25, MRI1, HMGCS1, KIF4A, N4BP2L2, NARF, PARG, FSD1L, PRIM1, ING4, ZHX2, ZUP1, ANKRD10, STRBP, MASP2, SPATA33, EPOP, PIMREG, HAUS7, TCF4, MCM6, UPF1, LIN9,
PIK3AP1, HNRNPK, SKA3, UBXN1, MOB1B, SPIN2B, RRM1, TEX11, MTCP1, ABI3, GALK1, IRF2, THAP4, NAP1L1, THOC3, GTF2F2, STIM2, SAMSN1, CRIPT, EIF1AD, CD58, CASP3, ZNF669, PPM1G, ZNF184,
ARID1B, SOWAHB, ELF4, E2F1, SP4, KNSTRN, CRMP1, ARPP21, KIF18B, SUGT1, TRAPPC6A, HAUS4, CELF2, HNRNPD, TRIR, CEP55, ARHGAP25, ZNF410, PABIR1, ZNHIT1, CTSS, PSMG1, NCAPG, IKZF2, CDC42EP5,
FAM161A, MRTFA, SF3A2, PRKD2, EAPP, YJU2B, TROAP, SSH2, SS18, CDC45, CGGBP1, GMFG, CWC27, GIT1, YJU2, MYB, TIA1, HBS1L, LUC7L2, KIFC1, ZNF93, WBP4, MBD3, CHAF1B, SATB1,
MAPKAPK2, BLOC1S5, NSMCE2, RAD51, SIRAL2, MMS22L, EBF4, HMMR, APLF, KANSL2, XRCC4, HLA-DPA1, DPF1, CCDC117, UBAP2, OTUD6B, UNC119B, PSMB3, LDB1, PTPRCAP, CEP57, SART1, POLR1H, DHFR2, TNRC6A,
FAM111B, CEP20, GIGYF2, IRX3, SIAH2, PCNT, RBM42, UHRF1, FOXO1, FRMPD3, CDKN2C, GRK2, RTN4R, STK26, ARHGEF7, TSHZ3, CDCA4, MAZ, RNASEH2A, CASP2, MIDN, GSE1, CCDC97, HROB, TRIM28,
IGHM, UBE2E2, GLRX3, RCAN1, OGFOD1, RASGRP2, FAM168A, HSF2, CENPO, NUFIP2, CNOT2, UBQLN3, GTPBP1, CD38, MLLT11, POLA2, DBF4, POLR2I, PINX1, CCT5, ADSS2, VAV1, GRAP, MCPH1, YOD1,
C2orf68, HDAC5, MYO18A, UBR7, HSPH1, CNOT9, FAM117B, ZNF548, BTF3, HDAC7, RNF34, PLAGL2, AIF1, USP11, ACTL6A, PAK2, TOR1AIP2, CASC3, TRIM22, POLR1D, RAD54B, ZBTB14, SPDL1, GTF2B, OSGEP,
COLEC10, BDH2, OBI1, ZNF839, FRG1, CENPF, PTMA, TUBE1, PHAF1, DPF2, CCNH, STMN2, GPKOW, ZBTB5, MZT1, HLA-DRB5, POLR2C, PA2G4, PAK3, TRAFD1, ZNF143, TACC3, EZH1, CENPT, MIS18A,
MPP1, RBM8A, EIF2AK3, EBF1, BCL7A, TSPY10, MEX3B, LAGE3, HGH1, PLEKHO1, POT1, DNAH6, AKR1A1, PPP6R1, CREB1, GFOD1, CDK1, MAP4K1, CACNB2, NT5DC1, CBFA2T3, VRK3, GLI3, YY1, PCDH18,
C21orf91, OTX1, TAF7, PRPF4, ADGRA3, ZNF281, RPA1, MAT2A, MTF2, DNAJA1, CHAC2, PLCG2, DNTT, SEPHS1, USP25, IP6K2, ANP32A, RBBP7, AGGF1, PSMB10, CACNA1A, TUBB4A, PCLO, ABI1, CHMP1A,
PARD6A, ZNF148, PELI3, SSH3, TRAF3IP2, DNHD1, CIAPIN1, EXO1, ELF1, SLBP, TCF3, KANSL1, RNF138, FAM110A, KAT8, HAUS3, ZMIZ1, ARPP19, DCAF7, POLR2J, PDC, PRKCQ, FBXO45, SASH3, PPP3CC,
CIAO3, HPF1, PPIL4, IGLL1, CYFIP2, KIAA0232, SYK, FAIM, EID2, RWDD3, RTF1, PJA1, PSME3IP1, PSMC3, PSMG2, FLI1, MEX3D, PSME1, RCOR1, MED30, LSM14B, NADK, PBDC1, TINF2, MAT2B,
LAT2, UBE2C, IRF2BP1, CEP83, CHTF8, RBBP4, SPINDOC, DIAPH1, LRRC42, APOL3, FLJ22184, PIK3C3, MCM5, CREBZF, IGF2BP1, RAD51AP1, NFATC2IP, POLA1, STMN3, GLRX, GON7, IFITM2, CDKN3, AS3MT, RASAL1,
VAT1L, SMNDC1, DAZAP2, NOTCH1, ZNF581, LSM14A, ARL6IP6, SP3, ZNF639, RNF166, ARHGAP9, NAA40, BAHCC1, EDC3, SPIN1, NGLY1, PJA2, DUS3L, DOCK8, DOK3, FHAD1, MCM2, POLR2M, GABPB1, RPA2,
UROS, AUTS2, MILR1, ZNF691, CCND3, TMEM102, SAMD1, EIF4EBP2, HELLS, SIVA1, RFC2, NUF2, DYNC2I2, ITGA4, CWC25, RNF214, WDR70, MSH6, ZNF397, MYBL2, NEK9, FCHSD2, TDP1, CDCA5, ZFAND5,
SPC24, HAUS1, CDIN1, ZNF667, TLE5, AKIRIN2, CASP7, RUNX1, DCTPP1, NEK2, ILKAP, TBC1D8, GPBP1, ICAM3, MAPK14, HAUS2, MEF2C, SCLT1, THAP1, TTC21A, TAB1, BCL11A, RCSD1, SULT1C4, GGA2,
MND1, PHF11, CHAF1A, CDKN2D, CDCA3, IL2RG, NRBF2, LGALS9, DCAF15, TTC33, SKIC8, DENND1C, NUP43, R3HDM1, MARCHF7, UBE2I, SMAD2, IGHD, GAS7, JPT2, ZNF91, ZBTB44, DNAJC8, DLGAP5, UNK,
C3orf52, TBL1X, UBE2E3, DCAF16, NFYA, ESS2, TXNDC9, CPNE2, LIN52, RNF181, BACH2, ARHGAP15, RERE, PCLAF, FIP1L1, ZNF568, ZNHIT6, ADSS1, MCM4, NDC80, TYMS, ZNF658, RALBP1, SOX12, SPN,
NAP1L4, SMC2, FAM76B, ELFN1, CBFB, BLMH, PUM2, ZNF629, DTNBP1, ZFP1, ZNF423, GMNN, RPGR, GTF2A1, EBF3, TFAP4, SMAD4, GEMIN6, RAP1GAP2, HNRNPM, PSRC1, CRIP1, IRF1, BRAP, PRKX,
MYO18B, ZNF3, NASP, ZC4H2, ATXN7L3B, BUB3, ZNF692, UBE2L6, PAX1, GEMIN7, ANGPTL2, KANSL3, ESD, TPX2, KHDC4, ARHGEF18, TUBG2, CD79B, EGFL7, DTL, PIK3R1, TCF12, TAB2, TERF1, CSPP1,
ZNF428, INCENP, RFXAP, SLC2A4RG, FOXP1, RNF141, EVI2B, CHRAC1, PTPRK, MUM1, GATAD2B, HDAC2, CXorf38, RAVER1, POLD2, GPALPP1, SRGAP3, CDC7, TONSL, CHEK1, HIRIP3, PLD4, ZFP36L2, THBS4, MYT1,
SSNA1, TGS1, SLC38A5, SLC4A1AP, PM20D2, XPA, ACAP1, RFC4, MFAP1, ATF7, JPT1, SCML2, HLA-DRA, KPNA3, OIP5, OGT, ZNF518A, ZNF696, ATF2, PHAX, C11orf96, SSBP2, TNFRSF13C, IREB2, GTSE1,
UBE2T, EIF2D, MAML1, CENPH, ID3, LAPTM5, PYCARD, TLE1, MFAP3, LIG1, BLNK, TSPOAP1, MSI2, GRWD1, EED, LRCH3, PRR3, FLT3, CLEC2D, JADE2, ZNF219, PCGF6, ANKRD44, MAD2L2, PCDH9,
SERGEF, LEF1, PFAS, PALM, TAF6, PAX5, NELFE, SUZ12, ACBD7, ATP2A3, CCT6A, ZNF207, PSMA1, DNAJC24, FUBP1, FGFR1, KLF16, PCMTD2, WDR73, PASK, ZNF623, TLR7, TCEAL4, SKA1, HPS4,
SVBP, TCEAL1, NCAPH, MPO, ATXN7L2, SRR, ZNF830, SAC3D1, EIF4ENIF1, DDX6, SOCS2, PDCD2, TMEM263, TSR2, UBE2A, TDP2, ZNF367, FAM107B, ISY1, NOAZFP, PTTG1, NUFIP1, STMN4, ING5, PTPRC

Gene set: REH HAEMATOPOIETIC AND LYMPHOID TISSUE TenPx30
